Organism: Homo sapiens
Source: Harmonizome dataset DisGeNET Gene-Disease Associations
Set type: disease
Association: gene-disease associations curated from genetic association studies
Measurement: genetic association by data aggregation from genome-wide association and other genetic association studies

Genes (86):
BCS1L CYP2D6 FOXC2 CCL2 IRAK4 CCR5 FAN1 NOS1 TCF7L2 TINAG TGFB1 ACE NGF NOS2 HLA-DQA1 BRAF APOL1 EDN3 SLC16A12 TM7SF2 BTNL2 IFT54 CRP HSPG2 ALB
CCN3 CCL7 SLC4A1 RBM45 IL18 HLA-DRB1 DCN FLII CLCN5 MMUT TTC21B DHCR7 IL4 UMOD SERPINB9 F10 PDCD1 CCN2 FGF2 FABP1 TRPC6 MYC CYP2C9 THBS1 MPO
PDSS2 DNAJB11 IL2 SLC3A1 MUC1 B2M TNF SLC7A7 SDC1 COQ2 CNDP1 ANGPT1 CD68 IGSF3 FLI1 SLC12A3 HNF1B PLA2R1 IFT122 APOA1 SLC7A9 GLA CEP83 IL10 AGT
FOXP3 ALMS1 CCL1 IL6 GZMB EGR1 REN CLCNKB ATP6V1B1 SDC2 SLC30A9

Gene set: Nephritis, Tubulointerstitial
Link: https://www.disgenet.org/browser/0/1/0/C0041349
